18923076
Mus musculus, miEAA, miRBase Pubmed precursor

microRNAs (5):
- mmu-mir-1839
- mmu-mir-1983
- mmu-mir-1981
- mmu-mir-669l
- mmu-mir-1982
